Organism: Homo sapiens
Source: MSigDB 2026.2.Hs, GO cellular component

Members (6):
- NFKB1 (nuclear factor kappa B subunit 1)
- NFKB2 (nuclear factor kappa B subunit 2)
- REL (REL proto-oncogene, NF-kB subunit)
- RELA (RELA proto-oncogene, NF-kB subunit)
- RELB (RELB proto-oncogene, NF-kB subunit)
- RPS3 (ribosomal protein S3)

Gene set: GOCC_NF_KAPPAB_COMPLEX
NF-kappaB complex
Exact source: GO:0071159
